Organism: Danio rerio
Source: Gene Ontology annotations
Aspect: molecular function
Evidence codes: IDA direct assay

Genes annotated directly (1):
- vdra (vitamin D receptor a): enables, IDA PMID:24818857

GO term: calcitriol binding
Binding to calcitriol. Calcitriol (1,25-dihydroxycholecalciferol) is the hormonally active form of vitamin D3.
Identifier: GO:1902098
Synonyms: 1,25-dihydroxycholecalciferol binding; 1,25-dihydroxyvitamin D3 binding; 1alpha,25(OH)2 vitamin D3 binding; 1alpha,25(OH)2D3 binding; 1alpha,25-dihydroxycholecalciferol binding; 1alpha,25-dihydroxyvitamin D3 binding
Parent terms: is a D3 vitamins binding
